# SOX5 (SRY-box transcription factor 5)

Organism: Homo sapiens
Source: ChEA3, ARCHS4 co-expression library
Content: the 300 genes whose expression follows the factor's most closely across public RNA-seq samples

Co-expressed genes (300):
NFIB, NFIA, GRIN2B, PLXNA4, BCL11A, FOXG1, NEUROD6, ROBO2, DPYSL2, KIDINS220, MAP2, MAP1B, XPR1, ADD2, FAT4, NBEA, NUDT3, DAB1, FUT9, RUNX1T1, SOX11, EPHA5, AKT3, ANK2, TRIM2,
NCAM1, CNTNAP2, CSRNP3, APC, SYTL5, TP53BP1, CEP170, GRIA1, DCX, PPP2R2B, TCF4, SOX4, TTC3, PTPRD, SEPTIN3, ST6GAL2, DMRTA1, MYT1L, NHSL1, TANC2, ATXN3L, CBX5, BCL11B, CDON, SRGAP2B,
MPPED2, NTRK3, MARCHF6, EFR3B, KIAA0408, PCLO, SATB2, NREP, EPHA7, SSBP2, KIF1B, ANK3, ROBO1, PGAP1, MMP16, CLASP2, NEXMIF, WNK3, CAMKV, TUBA1A, MEIS2, TULP4, TIGD1, ZEB2, TMEM178B,
DLG2, LRRTM4, FER, CHL1, LRRC7, ASXL3, ARHGAP21, PPFIA2, MPPED1, SRGAP2C, SLC44A5, TIAM2, ITGB8, MARCKS, ZNF532, ETNK1, ZNF286A, PRG4, RBFOX2, NOL4, GLI3, HECW1, PTPRO, ST8SIA1, DCLK1,
SLC6A15, CTNND2, GRIK3, LSAMP, REV3L, CLASP1, ST8SIA2, ZFPM2, MAGI2, RPAP2, FAT3, CTTNBP2, CRTAC1, SPIRE1, FAM171B, GRIA3, ATP8A2, STMN1, ABI2, TMOD2, RUFY3, INTU, CCND2, XKR4, FNBP1L,
ACVR2A, SUCLA2P2, POU3F3, MN1, KMT2C, TENM4, KIAA1549L, HMCN1, ZNF286B, KALRN, ADGRL3, PPM1L, FGF13, SEZ6, ZNF91, KCNQ3, ERC2, CAMSAP2, MPDZ, POGZ, NLGN1, TMEM108, FAM110B, CACNA1E, PTBP2,
ZNF704, AKAP9, CRACD, SLC35F1, BAGE2, LRCH2, CNR1, FAM117B, ZNF292, BICD1, EML1, ZNF608, AFF3, TRIM36, PDS5B, DOK6, KCNT2, SYNE2, ZBTB18, SHISA2, MYEF2, CEP97, NEO1, DGKI, KCNH5,
ADGRB3, MTCL3, SEMA3A, INTS4P2, EPHA4, AUTS2, CSRP2, PBX1, KIAA1549, CHD9, GUCY1A2, CRMP1, FSIP2, CCDC88A, MYO5A, LRRC49, SESTD1, GSTA4, PTPRZ1, AMER2, FZD3, FXYD6, DAAM1, GPR12, JAKMIP2,
PHACTR3, LRP1B, ELOVL6, ANKRD36, SHANK2, CORO2B, CCSER1, KIF21A, GDAP1, KCNV1, ADGRV1, PAK3, CREB5, PKNOX2, PAK5, CDK5R1, SNX27, SHPRH, PPFIBP1, LMO3, ZBTB37, ADNP, RNFT2, NSG2, TIA1,
MARK1, RNF182, RO60, VN1R76P, MBD5, LCOR, DENND5B, CCDC14, TBC1D24, ENAH, ST18, SUGT1, PEG3, WDFY3, KAT6B, DLGAP1, WDR1, ANKRD20A19P, CXADR, SLC24A2, GRM7, NXNL2, ARHGEF9, DOCK3, PTPRS,
TAOK1, ATRX, SHC3, RUFY2, KMT2A, DZIP1, PPP1R9A, FRK, SRGAP3, OAZ1, MACF1, ZNF519, PYGO1, CSMD2, SRSF6, CHD7, SHTN1, ZDHHC15, UGGT2, DPY19L3, CEP95, ZNF124, ZC2HC1A, EPHA3, MLLT11,
GLRA2, GPR137C, CACNA2D1, BLOC1S6, CDC42BPA, MTND4LP22, LRRTM2, TMEM132B, DCC, SBNO1, CYRIA, SLCO5A1, LRP6, INPP5F, SZRD1, EFNB2, NRXN1, PDE1A, ARRDC3, SCN3A, NOVA2, PRKCA, SYT11, TRPC5, EPHA6
